# tRNA-4-demethylwyosine synthase activity

Organism: Macaca mulatta
Source: Gene Ontology annotations
Aspect: molecular function
Evidence codes: IEA electronic annotation

Catalysis of the reaction: pyruvate + S-adenosyl-L-methionine + N1-methylguanine37 in tRNAPhe = L-methionine + 5'-deoxyadenosine + carbon dioxide + H2O + 4-demethylwyosine37 in tRNAPhe.

Genes annotated directly (1):
- LOC703026 (S-adenosyl-L-methionine-dependent tRNA 4-demethylwyosine synthase TYW1): enables, IEA

Identifier: GO:0102521
Parent terms: is a oxo-acid-lyase activity; is a catalytic activity, acting on a tRNA
